MAPKAPK5
Homo sapiens, Harmonizome dataset Pathway Commons Protein-Protein Interactions

mitogen-activated protein kinase-activated protein kinase 5. The protein encoded by this gene is a tumor suppressor and member of the serine/threonine kinase family. In response to cellular stress and proinflammatory cytokines, this kinase is activated through its phosphorylation by MAP kinases including MAPK1/ERK, MAPK14/p38-alpha, and MAPK11/p38-beta. The encoded protein is found in the nucleus but translocates to the cytoplasm upon phosphorylation and activation. This kinase phosphorylates heat shock protein HSP27 at its physiologically relevant sites. Two alternately spliced transcript variants of this gene encoding distinct isoforms have been reported. [provided by RefSeq, Nov 2012] (NCBI Entrez Gene Database, 8550)

Link: http://www.ncbi.nlm.nih.gov/gene/8550
Set type: interacting protein
Association: protein-protein associations from low-throughput or high-throughput protein-protein interaction data
Measurement: association by data aggregation

Genes (139):
INTS3, MSL3, TLCD3A, SPRR4, HERC2, DNAJC8, VRK1, MAPK1, PSMA7, CCNG1, SRP19, SART3, RPL13, NOPCHAP1, VCY, MAPK11, EIF1AY, SEPTIN8, HRAS, WDR5, PLA2G4A, MAPK13, NEURL4, MYH11, TBC1D22B,
RPL30, C1orf35, EIF4EBP1, SPC24, TP53, DNAJB1, EHHADH, MAPKAPK2, MAP2K3, RPL39L, PRKACA, C8orf33, CNOT8, MAPK14, PPARG, CYREN, ATF2, EBAG9, RABEPK, CTTN, TTLL7, TMEM252, JUN, UBC, HMGN3,
SPACA9, ERC1, KDM4D, TERF1, DRAP1, ZNF576, TAB1, TECR, ANAPC15, EIF4E, PSMD4, SRSF9, NOL7, POLB, SLAIN2, RPS28, GCC1, PFKP, FOS, DDX55, HSPB1, DENND6B, CLIP4, ZNF282, IPPK,
MAPKAPK3, SPANXN4, MBP, RAD51AP1, MAPK12, LSR, TMA7, GARIN6, HMGB2, MAP2, MAPK9, EIF2S3, RPL23A, SUPT16H, ELOF1, MAP2K6, SERTAD1, HSPB2, TRIM44, UBD, CALU, NCBP3, FASTKD5, DUX3, PCLO,
RPL22, GYS1, AURKA, SRPK1, PPP2R3B, MAPK4, IFRD2, ATP1A1, PDAP1, AMMECR1L, UBE2S, MAPK6, PIN4, NOP16, TH, ASXL1, CCNB3, EEF2K, PKM, GLIPR2, ZNF239, HYCC2, EPB41L4A, NOC2L, NR4A1,
KLF3, OTUD6B, PRR15, FGF12, KANSL2, DYNC1I1, CCDC28A, SRPK2, CSNK2A2, CDCA8, DEXI, A2M, SRSF5, RPL29
